Organism: Homo sapiens
Source: Enrichr library PheWeb 2019
Set type: genes mapped to variants associated with a trait
Resource: http://pheweb.sph.umich.edu/

Genes (20):
- ADRA2C (adrenoceptor alpha 2C)
- ASTN2 (astrotactin 2)
- CEP295 (centrosomal protein 295)
- COL19A1 (collagen type XIX alpha 1 chain)
- FHOD3 (formin homology 2 domain containing 3)
- GLP1R (glucagon like peptide 1 receptor)
- HGF (hepatocyte growth factor)
- POLR2K (RNA polymerase II, I and III subunit K)
- PRDM14 (PR/SET domain 14)
- PRKAG2 (protein kinase AMP-activated non-catalytic subunit gamma 2)
- RAB11FIP5 (RAB11 family interacting protein 5)
- ROBO2 (roundabout guidance receptor 2)
- RP11-383H13.1
- SFXN5 (sideroflexin 5)
- SLC36A4 (solute carrier family 36 member 4)
- SLITRK6 (SLIT and NTRK like family member 6)
- TAF1D (TATA-box binding protein associated factor, RNA polymerase I subunit D)
- TMPRSS15 (transmembrane serine protease 15)
- TRIB2 (tribbles pseudokinase 2)
- ZFAT (zinc finger and AT-hook domain containing)

Set: Chronic cystitis
